positive regulation of TOR signaling (GO:0032008)
Saccharomyces cerevisiae, YeastEnrichr library GO Biological Process 2018

Set type: genes annotated to a Gene Ontology biological process

Genes (10):
- GTR1 (Rag GTPase GTR1)
- GTR2 (Gtr2p)
- LST4 (Lst4p)
- LST7 (Lst7p)
- MTC5 (Mtc5p)
- RTC1 (Rtc1p)
- SEA4 (Sea4p)
- SEC13 (GTPase-activating protein SEC13)
- SEH1 (Seh1p)
- VAM6 (Vam6p)
